# AF-DX 384

Organism: Homo sapiens
Source: Probes & Drugs

Targets (6):
- CHRM2 (cholinergic receptor muscarinic 2): antagonist; biochemical pActivity 8.2; cellular pActivity 8.25
- CHRM5 (cholinergic receptor muscarinic 5): antagonist; biochemical pActivity 6.3; cellular pActivity 6.27
- CHRM4 (cholinergic receptor muscarinic 4): antagonist; biochemical pActivity 8.0; cellular pActivity 8.0
- MACHR-A: biochemical pActivity 8.26
- CHRM3 (cholinergic receptor muscarinic 3): antagonist; biochemical pActivity 7.2; cellular pActivity 7.18
- CHRM1 (cholinergic receptor muscarinic 1): antagonist; biochemical pActivity 7.5; cellular pActivity 7.71
